# PMC6148250 F8

Organism: Homo sapiens
Source: Enrichr library PFOCR Pathways 2023
Set type: genes read from a pathway figure of a published paper
Resource: https://pfocr.wikipathways.org/

Genes (10):
TGFB1, SERPINE1, S100A10, FGF1, FOXC2, TGFBR1, SMAD4, MTOR, SMAD2, SMAD3

Study: PMC6148250
